METTL15
Homo sapiens, Enrichr library BioPlex 2017

Set type: proteins that physically interact with the named protein or belong to its complex
Resource: http://bioplex.hms.harvard.edu/

Genes (17):
CD70 KLHL22 APLNR RBFA EMILIN1 MAS1 IL13RA2 KIR3DL2 SLC2A12 BSG GYPB LAMP3 LIPT1 KBTBD7 CD79A SLC15A1 MVB12B
